Phenotype: multi-ciliated epithelial cell
Organism: Danio rerio
Source: ZFIN single-gene phenotypes, by affected structure or process
Aspect: zebrafish anatomy
A ciliated epithelial cell with many cilia.
Identifier: ZFA:0005242
Synonyms: multiciliated epithelial cell
Parent terms: is a ciliated epithelial cell

Genes whose perturbation gives this phenotype (9):
- dzip1l (DAZ interacting zinc finger protein 1 like): (motile cilium decreased amount) dzip1l<sq37/sq37> ZDB-PUB-170523-4
- ift38 (intraflagellar transport 38): (cilium absent) cluap1<hi3959aTg/hi3959aTg> (AB/TU) ZDB-PUB-111129-9
- yap1 (Yes1 associated transcriptional regulator): (cilium disorganized) WT + MO2-yap1 ZDB-PUB-150711-6
- foxj1b (forkhead box J1b): (motile cilium assembly decreased process quality) foxj1b<sq5719/sq5719> ZDB-PUB-240126-5
- cldn3c (claudin 3c): (lacks parts or has fewer parts of type multi-ciliated epithelial cell cilium) TU + MO1-cldn3c ZDB-PUB-191231-30
- inpp5e (inositol polyphosphate-5-phosphatase E): (malformed) TU + MO1-inpp5e ZDB-PUB-181016-17
- myb (MYB proto-oncogene, transcription factor): (cilium physical object quality) myb<hkz3/hkz3> ZDB-PUB-130703-10
- mir34b (microRNA 34b): (cilium physical object quality) WT + MO1-mir34b ZDB-PUB-130703-10; (accumulation pronephric duct) WT + MO1-mir34b ZDB-PUB-130703-10
- cldn7b (claudin 7b): (lacks parts or has fewer parts of type multi-ciliated epithelial cell cilium) TU + MO1-cldn7b ZDB-PUB-191231-30
